Set: hsa-miR-101
Species: Homo sapiens
Database: Harmonizome dataset TargetScan Predicted Nonconserved microRNA Targets
Link: http://www.targetscan.org/cgi-bin/targetscan/vert_70/targetscan.cgi?mirg=hsa-miR-101
Set type: microRNA
Association: target gene-microRNA associations predicted using nonconserved miRNA seed sequences
Measurement: association by computational motif search

Genes (287):
KLHDC1 FUCA2 C8orf76 NUP42 AMER2 N4BP2 ST7 POMP CHAC2 CD163 GLIPR1L1 ZNF510 ZNG1C FAM114A1 MRPS18C FREM1 ZNG1F SNTN DPY19L2 ZNF557 ZNG1E ZNG1A EVI5 ASCC3 TFB2M
RFPL4B PABIR3 PPP1R2 ZBTB41 DISC1 TFIP11 AGA FKTN BBS7 CEP126 CYB561D2 CASP3 B3GALNT2 NEK4 CCDC190 RSL1D1 ZNG1B DNAAF6 TBC1D12 SLC26A2 KTI12 MPP7 C9orf72 ENPP2 MAB21L3
PCDHB14 ABCC5 VCPKMT ZNF235 ZNHIT6 NEMP2 FRG2C RAB4A PRICKLE1 MED20 VSX1 ZNF596 SSX2IP RIMKLA ZIK1 ZBTB33 CEP63 NDUFB5 TYMSOS SSBP2 KIAA1586 TRIM24 ZNF143 UBE2F LANCL3
IL1R1 MFSD6 LIN28B SLC39A6 CTDSPL SVIP JCAD MYRIP EML1 FBXO30 HSD11B2 ZNF626 FAM241A IL16 CD86 CCDC152 ARHGAP42 C22orf39 ZNF655 PRKD3 PLPPR4 PCK1 DIDO1 DENND1B C17orf75
DHX33 CXCL6 RRM1 CFHR2 POLR3K MPHOSPH9 KCNB2 PKD2 ERO1B AP3D1 TMEM50B ARHGAP18 C14orf39 CISD2 PTPRO ZMAT3 WWC3 PTCHD4 PPM1A COG5 PABPC5 NACA GRAMD1C NOTCH1 MPPE1
SLC9C2 SMN1 GATA2 TEX2 SMN2 AGGF1 BRWD3 PSPC1 NACA2 RNF213 DSC1 ARHGEF10 ACAD9 FAM177A1 PSMA5 MAD2L1 THAP1 PVR BTLA RAB15 TIMM17A POLR2B NHLRC3 SIK3 TMEM231
TKTL2 FOXL2 FAM53B DCLRE1B UTS2B PLA2R1 RIN2 ZMYND12 ACTR2 MAP10 CIRSR CLEC7A NAGLU ZNF33B BARD1 NUDT16 UGT2B4 ARHGAP32 DCUN1D1 TBC1D9 RAB11FIP4 UNC93B1 GFM2 FAXDC2 SYT4
LONRF2 CTSV MAST4 VAX1 NAPEPLD CAPN2 PRR11 POGK ADAMTS3 CFAP300 NRP1 FREM3 SCML2 ZNRF2 ANXA10 DNAJC15 TSPAN6 CDH9 ZNF17 ZNF33A PIGK AHRR ATRNL1 IMMT RASGRP3
METAP1 ENSA HMX2 PRKX NUP62CL MAPDA FZD7 SPATS2L RBM7 SPG11 COX8C NAIP TXNDC15 RABGAP1L NAA15 GPI POMGNT2 IFT80 TMCO1 ZNF483 PCGF5 CCDC88A GCNT3 ARHGAP17 TLR2
LIMS1 ZNF532 EDN3 INPP5F LBR KIAA0408 FAM216B YIPF5 STATH PNPLA8 RANBP6 JAZF1 OCLM ADCK1 SNRNP27 TTPA ZC3H7A NAPG MAP4 TMEM39B RSF1 SUPT7L AKAP11 RFX4 HAS2
GCNA FANCM DENND2C PGCKA1 SAP18 TM2D2 CCPG1 NF1 PTPRJ RAB5A KLF2 TTC14 NAV1 EPHA7 KBTBD8 CNIH3 KBTBD3 ZNF493 IPMK CHCHD4 JPT1 ZNF350 STAR NHLRC1 TGIF2LX
CRLS1 STMP1 PTGER4 OSMR DCHS2 RBM33 PRRG4 LDAF1 PRP4K GNG2 SRPRB BBS2
